Disease: hypogonadotropic hypogonadism 19 with or without anosmia
Species: Mus musculus
Database: Alliance of Genome Resources disease annotations
Description: A hypogonadotropic hypogonadism that has material basis in heterozygous mutation in the DUSP6 gene on chromosome 12q22, sometimes in association with mutations in other genes.
Identifier: DOID:0090090
Synonyms: DUSP6-related condition; HH19
Parent terms: is a autosomal dominant disease; is a hypogonadotropic hypogonadism; is a Olfaction Disorders
Evidence codes: IEA electronic annotation

Associated genes (1):
- Dusp6 (dual specificity phosphatase 6): implicated via orthology, IEA based on DUSP6 (Hsa)
